2-iminoacetate synthase complex
Pseudomonas aeruginosa PAO1, Gene Ontology annotations

A protein complex which is capable of 2-iminoacetate synthase activity.

Identifier: GO:1902508
Parent terms: is a catalytic complex
Aspect: cellular component
Evidence codes: IBA biological aspect of ancestor

Genes annotated directly (1):
- thiG (thiazole synthase): part of, IBA
